NONHSAG037675
Homo sapiens, miEAA, NPInter precursor

microRNAs (9):
- hsa-mir-6838
- hsa-mir-32
- hsa-mir-148b
- hsa-mir-196a-2
- hsa-mir-411
- hsa-mir-181c
- hsa-mir-181d
- hsa-mir-107
- hsa-mir-148a
